# prb

Organism: Homo sapiens
Source: Harmonizome dataset GeneRIF Biological Term Annotations
Set type: biological term
Association: gene-biological term associations from literature-supported statements describing functions of genes
Measurement: association by literature curation

Genes (105):
- ABL1 (ABL proto-oncogene 1, non-receptor tyrosine kinase)
- AURKA (aurora kinase A)
- AURKB (aurora kinase B)
- BAX (BCL2 associated X, apoptosis regulator)
- BRCA1 (BRCA1 DNA repair associated)
- BRCA2 (BRCA2 DNA repair associated)
- BTG2 (BTG anti-proliferation factor 2)
- CCNA1 (cyclin A1)
- CCNA2 (cyclin A2)
- CCNC (cyclin C)
- CCND1 (cyclin D1)
- CCND2 (cyclin D2)
- CCND3 (cyclin D3)
- CCNE1 (cyclin E1)
- CCNE2 (cyclin E2)
- CCNG1 (cyclin G1)
- CCNT2 (cyclin T2)
- CDC25A (cell division cycle 25A)
- CDK2 (cyclin dependent kinase 2)
- CDK2AP1 (cyclin dependent kinase 2 associated protein 1)
- CDK3 (cyclin dependent kinase 3)
- CDK4 (cyclin dependent kinase 4)
- CDK6 (cyclin dependent kinase 6)
- CDK9 (cyclin dependent kinase 9)
- CDKN1A (cyclin dependent kinase inhibitor 1A)
- CDKN1B (cyclin dependent kinase inhibitor 1B)
- CDKN2A (cyclin dependent kinase inhibitor 2A)
- CEBPA (CCAAT enhancer binding protein alpha)
- CENPA (centromere protein A)
- CSNK2A1 (casein kinase 2 alpha 1)
- CUL2 (cullin 2)
- DEFB4A (defensin beta 4A)
- DGKZ (diacylglycerol kinase zeta)
- E2F1 (E2F transcription factor 1)
- EID1 (EP300 interacting inhibitor of differentiation 1)
- ERBB2 (erb-b2 receptor tyrosine kinase 2)
- ERRFI1 (ERBB receptor feedback inhibitor 1)
- ESR1 (estrogen receptor 1)
- ESR2 (estrogen receptor 2)
- FBXO5 (F-box protein 5)
- GATA1 (GATA binding protein 1)
- GSTP1 (glutathione S-transferase pi 1)
- GTF2I (general transcription factor IIi)
- HIF1A (hypoxia inducible factor 1 subunit alpha)
- HPGD (15-hydroxyprostaglandin dehydrogenase)
- ID1 (inhibitor of DNA binding 1)
- IGF1 (insulin like growth factor 1)
- IL1B (interleukin 1 beta)
- KDM5A (lysine demethylase 5A)
- KNL1 (kinetochore scaffold 1)
- LATS2 (large tumor suppressor kinase 2)
- LIF (LIF interleukin 6 family cytokine)
- LIFR (LIF receptor subunit alpha)
- LIMD1 (LIM domain containing 1)
- LIN9 (lin-9 DREAM MuvB core complex component)
- LMNA (lamin A/C)
- MAPK1 (mitogen-activated protein kinase 1)
- MDM2 (MDM2 proto-oncogene)
- MDM4 (MDM4 regulator of p53)
- MECP2 (methyl-CpG binding protein 2)
- MIR132 (microRNA 132)
- MIR212 (microRNA 212)
- MKI67 (marker of proliferation Ki-67)
- MRPS18B (mitochondrial ribosomal protein S18B)
- MTOR (mechanistic target of rapamycin kinase)
- MUC1 (mucin 1, cell surface associated)
- NDC80 (NDC80 kinetochore complex component)
- NEWENTRY
- NFKB1 (nuclear factor kappa B subunit 1)
- NFKBIA (NFKB inhibitor alpha)
- NPM1 (nucleophosmin 1)
- NR3C1 (nuclear receptor subfamily 3 group C member 1)
- NUMA1 (nuclear mitotic apparatus protein 1)
- PAEP (progestagen associated endometrial protein)
- PELP1 (proline, glutamate and leucine rich protein 1)
- PGR (progesterone receptor)
- PIN1 (peptidylprolyl cis/trans isomerase, NIMA-interacting 1)
- PPARD (peroxisome proliferator activated receptor delta)
- PPARG (peroxisome proliferator activated receptor gamma)
- PPP1R12A (protein phosphatase 1 regulatory subunit 12A)
- PTGS2 (prostaglandin-endoperoxide synthase 2)
- PTHLH (parathyroid hormone like hormone)
- RARB (retinoic acid receptor beta)
- RASSF1 (Ras association domain family member 1)
- RB1 (RB transcriptional corepressor 1)
- RBP1 (retinol binding protein 1)
- RELA (RELA proto-oncogene, NF-kB subunit)
- RUNX2 (RUNX family transcription factor 2)
- S100A6 (S100 calcium binding protein A6)
- SCGB3A1 (secretoglobin family 3A member 1)
- SKP2 (S-phase kinase associated protein 2)
- STAT3 (signal transducer and activator of transcription 3)
- SUMO2 (small ubiquitin like modifier 2)
- SUMO3 (small ubiquitin like modifier 3)
- TARDBP (TAR DNA binding protein)
- TGFB1 (transforming growth factor beta 1)
- TH (tyrosine hydroxylase)
- TP53 (tumor protein p53)
- TP53BP1 (tumor protein p53 binding protein 1)
- TP73 (tumor protein p73)
- TRIM28 (tripartite motif containing 28)
- UBE3A (ubiquitin protein ligase E3A)
- UBR4 (ubiquitin protein ligase E3 component n-recognin 4)
- UQCC1 (ubiquinol-cytochrome c reductase complex assembly factor 1)
- YWHAQ (tyrosine 3-monooxygenase/tryptophan 5-monooxygenase activation protein theta)
